PFOCR Pathway Figure Associations 2024
Organism: Homo sapiens
Source: Harmonizome
Sets of genes/proteins extracted from pathway figures in research publications using optical character recognition, updated for 2024

PMC1763171__F2: APC, CS, PC, PLG, TFPI
  The inflammatory, coagulation, and fibrinolytic pathways are linked at many levels, leading to organ failure and eventually death (Pathway Figure Optical Character Recognition, )
PMC2491704__F3: ACHE, BCHE, CHAT
  Recycling pathway of acetylcholine (ACh) synthesis, release, action and breakdown at a cholinergic nerve terminal (Pathway Figure Optical Character Recognition, )
PMC2292467__F6: CDC45, MRC1, PCNA
  DNA replication and damage checkpoint regulation (Pathway Figure Optical Character Recognition, )
PMC2494582__F1: AQP2, GC, RHO
  Bypassing vasopressin receptor signaling pathways in nephrogenic diabetes insipidus (Pathway Figure Optical Character Recognition, )
PMC2500163__F4: APOB, FAS, LRP2, RPL7, RPS3A, VLDLR
  HIV Replication Enhances Production of Free Fatty Acids, Low Density Lipoproteins and Many Key Proteins Involved in Lipid Metabolism: A Proteomics Study (Pathway Figure Optical Character Recognition, )
PMC2999593__F1: ALAD, CPO, UROD, UROS
  Heme Biosynthetic Pathway (Pathway Figure Optical Character Recognition, )
PMC3239234__F3: CTNNB1, LRP5, LRP6, SHH, SMO
  Various signaling pathways modulated by the primary cilium (Pathway Figure Optical Character Recognition, )
PMC2546905__F4: EIF4E, MTOR, RICTOR
  Predicted targets of miR-100 and miR-101 in the 3′-UTR of members of the mTOR pathway (Pathway Figure Optical Character Recognition, )
PMC11132832__F5: IFNG, TGFB1, TH
  Hub target-pathway network (67 nodes and 95 edges) (Pathway Figure Optical Character Recognition, )
PMC2682028__F9: ACAT2, ACLY, FDPS, LOX, MVD
  Changes in metabolism in Prx1-Cre; PORlox/lox limb bud cells and levels of cholesterol (Pathway Figure Optical Character Recognition, )
PMC11281655__F2: BRD4, IRF3, IRF7, MAVS, TBK1
  RIG-I-like receptor signaling pathway in antiviral immunity (Pathway Figure Optical Character Recognition, )
PMC10853571__F2: EGF, EGFR, PTEN, SRC
  The pharmacological mechanism of fluoxetine in astrocytes (Pathway Figure Optical Character Recognition, )
PMC10898168__S1: CD80, CD86, TLR4, TNF
  Inhalable hybrid nanovaccines (NVRBD-MLipo) with virus-biomimetic structure against SARS-CoV-2 infection (Pathway Figure Optical Character Recognition, )
PMC1774670__F2: CCND1, CTNNB1, IRS1, MDM2
  Interaction of JC virus (JCV) T-antigen with key growth regulatory pathways (Pathway Figure Optical Character Recognition, )
PMC10518420__F3: ADO, IFNG, SMAD3, ZEB1
  An emerging research: the role of hepatocellular carcinoma-derived exosomal circRNAs in the immune microenvironment (Pathway Figure Optical Character Recognition, )
PMC10745105__F6: SMAD1, SMAD4, SMAD5, SMAD9, TAB1, XIAP
  Working model of GAH-dependent vascular repair (Pathway Figure Optical Character Recognition, )
PMC10546379__F4: CTNNB1, LEF1, SIK1, TCF4
  SIK1 inhibits tumor cell EMT by suppressing Beta-catenin signaling pathway and the expression of Twist 1 (Pathway Figure Optical Character Recognition, )
PMC129737__F5: RAD1, TDP1, TOP1
  Model for repair of camptothecin-induced replicative damage (Pathway Figure Optical Character Recognition, )
PMC2676108__F3: FADD, RELA, TAB2, TRADD, TRAF2
  INHIBITOR OF APOPTOSIS (IAP) PROTEINS IN EUKARYOTIC EVOLUTION AND DEVELOPMENT: A MODEL OF THEMATIC CONSERVATION (Pathway Figure Optical Character Recognition, )
PMC11211685__F5: PTEN, TNF
  Fusarium mycotoxins: The major food contaminants (Pathway Figure Optical Character Recognition, )
PMC3046768__F2: DNA2, FEN1, GRP
  Schematic of the base excision repair pathways present in mitochondria (Pathway Figure Optical Character Recognition, )
PMC1350949__F7: ATM, ATR, BAX, CASP3, CASP9
  Proposed model of the HCMV-induced apoptotic signaling pathways (Pathway Figure Optical Character Recognition, )
PMC2268699__F2: CRK, ITPR1, MAPKAPK2, STAT3
  FGF canonical signalling pathway (Pathway Figure Optical Character Recognition, )
PMC10510267__F8: SMAD2, SMAD3, TGFB1
  MCL’s protection against PD-related peritoneal fibrosis (Pathway Figure Optical Character Recognition, )
PMC10744281__F3: BAX, BCL2, BID, FADD, FASN, HK2
  Apoptotic process by glycolysis and lipid metabolism in glioma (Pathway Figure Optical Character Recognition, )
PMC2683723__F6: EGFR, GAB1, PIR, SRC
  Insulin-EGF signal integration (Pathway Figure Optical Character Recognition, )
PMC10530375__F3: CTNNB1, GSK3B, WNT3A, WNT5A
  Anti-Inflammatory Effects of Peripheral Dopamine (Pathway Figure Optical Character Recognition, )
PMC10815772__F2: FGFR3, FRS2, GRB2, KIT, MTOR, RET
  Molecular Targeting of the Fibroblast Growth Factor Receptor Pathway across Various Cancers (Pathway Figure Optical Character Recognition, )
PMC2516985__F8: MAVS, RELB
  Cross-talk pathway in RSV infection (Pathway Figure Optical Character Recognition, )
PMC10136030__F2: BAD, BAX, BIK, BMF, BOK, HRK
  Classification of BCL-2 family proteins and their role in the regulation of the internal pathway of apoptosis (Pathway Figure Optical Character Recognition, )
